Organism: Homo sapiens
Source: Rat Genome Database Pathway Ontology annotations
Evidence codes: EXP inferred from experiment

Genes annotated directly: EXP from SMPDB (29):
- CYP2C8 (cytochrome P450 family 2 subfamily C member 8)
- CYP2U1 (cytochrome P450 family 2 subfamily U member 1)
- LTA4H (leukotriene A4 hydrolase)
- ALOX15B (arachidonate 15-lipoxygenase type B)
- CYP4F8 (cytochrome P450 family 4 subfamily F member 8)
- LTC4S (leukotriene C4 synthase)
- ALOX12B (arachidonate 12-lipoxygenase, 12R type)
- CBR1 (carbonyl reductase 1)
- ALOX12 (arachidonate 12-lipoxygenase, 12S type)
- PTGDS (prostaglandin D2 synthase)
- PTGES (prostaglandin E synthase)
- PTGS1 (prostaglandin-endoperoxide synthase 1)
- AKR1C3 (aldo-keto reductase family 1 member C3)
- CYP4F2 (cytochrome P450 family 4 subfamily F member 2)
- ALOX5 (arachidonate 5-lipoxygenase)
- GPX1 (glutathione peroxidase 1)
- PTGS2 (prostaglandin-endoperoxide synthase 2)
- PLA2G4B (phospholipase A2 group IVB)
- ALOX15 (arachidonate 15-lipoxygenase)
- CYP2E1 (cytochrome P450 family 2 subfamily E member 1)
- PRXL2B (peroxiredoxin like 2B)
- CYP2J2 (cytochrome P450 family 2 subfamily J member 2)
- CYP4F3 (cytochrome P450 family 4 subfamily F member 3)
- GGT1 (gamma-glutamyltransferase 1)
- TBXAS1 (thromboxane A synthase 1)
- CYP4A11 (cytochrome P450 family 4 subfamily A member 11)
- PTGIS (prostaglandin I2 synthase)
- CYP2B6 (cytochrome P450 family 2 subfamily B member 6)
- EPHX2 (epoxide hydrolase 2)

Pathway: sodium salicylate pharmacodynamics pathway
The pathway of salicylic acid-target interaction and of the biochemical or physiological responses to drug. Sodium salicylate is used as an analgesic and antipyretic. Genetic variations can cause differences in the response of the organism to the drug.
Identifier: PW:0002462
Parent terms: is a sodium salicylate drug pathway
